Organism: Homo sapiens
Source: Human Phenotype Ontology gene annotations

Genes with this phenotype in their diseases (2):
- ZRSR2 (zinc finger CCCH-type, RNA binding motif and serine/arginine rich 2): orofaciodigital syndrome 21 (OMIM:301132, 1/7)
- COG8 (component of oligomeric golgi complex 8): COG8-congenital disorder of glycosylation (OMIM:611182, 1/1)

Phenotype: Clinodactyly of the 3rd toe
Bending or curvature of a third toe in the tibial direction (i.e., towards the big toe).
Identifier: HP:0008115
Synonyms: 3rd toe clinodactyly
Parent terms: is a Toe clinodactyly; is a Deviation of the 3rd toe
